# familial temporal lobe epilepsy 1

Organism: Homo sapiens
Source: Rat Genome Database disease ontology annotations
Evidence codes: IAGP association of genotype and phenotype; ISS sequence or structural similarity

A temporal lobe epilepsy characterized by autosomal dominant inheritance of partial seizures originating from the temporal lobe that are often accompanied by auditory symptoms and that has material basis in heterozygous mutation in the LGI1 gene on chromosome 10q24.

Genes annotated directly (4):
- MICAL1 (microtubule associated monooxygenase, calponin and LIM domain containing 1): IAGP from ClinVar; IAGP from ClinVar PMID:25741868
- RELN (reelin): IAGP from ClinVar PMID:14515139; IAGP from ClinVar PMID:18414213; IAGP from ClinVar PMID:25741868
- GRIN2A (glutamate ionotropic receptor NMDA type subunit 2A): IAGP from ClinVar PMID:25741868
- LGI1 (leucine rich glioma inactivated 1): IAGP from ClinVar; IAGP from OMIM; IAGP from ClinVar PMID:11810107; 18 more

Identifier: DOID:0060748
Synonyms: ADLTE; ADPEAF; AUTOSOMAL DOMINANT EPILEPSY WITH AUDITORY FEATURES; Autosomal Dominant Lateral Temporal Lobe Epilepsy; Autosomal dominant partial epilepsy with auditory features; ETL1
Parent terms: is a autosomal dominant disease; is a temporal lobe epilepsy; is a sleep disorder
